TRAPP complex
Homo sapiens, Gene Ontology annotations

A large complex that acts as a tethering factor involved in transporting vesicles from the ER through the Golgi to the plasma membrane. A TRAPP (transport protein particle) complex has a core set of proteins which are joined by specific subunits depending on the cellular component where a given TRAPP complex is active.

Identifier: GO:0030008
Synonyms: transport protein particle; transport protein particle complex
Parent terms: is a vesicle tethering complex; is a intracellular protein-containing complex
Child terms with annotated genes: TRAPPI protein complex (1); TRAPPII protein complex (12); TRAPPIII protein complex (12)
Aspect: cellular component
Evidence codes: IBA biological aspect of ancestor; IDA direct assay; IEA electronic annotation; IMP mutant phenotype

Genes annotated directly (14):
- TRAPPC1 (trafficking protein particle complex subunit 1): part of, IEA
- TRAPPC3 (trafficking protein particle complex subunit 3): part of, IDA PMID:21525244; IEA; IBA
- TRAPPC3L (trafficking protein particle complex subunit 3L): part of, IDA PMID:21525244; IEA; IBA
- TRAPPC5 (trafficking protein particle complex subunit 5): part of, IDA PMID:21525244; IEA
- TRAPPC6B (trafficking protein particle complex subunit 6B): part of, IBA
- TRAPPC4 (trafficking protein particle complex subunit 4): part of, IDA PMID:21525244; IMP PMID:31794024; IEA; IBA
- TRAPPC6A (trafficking protein particle complex subunit 6A): part of, IBA
- TRAPPC9 (trafficking protein particle complex subunit 9): part of, IDA PMID:21525244
- TRAPPC10 (trafficking protein particle complex subunit 10): part of, IDA PMID:21525244
- TRAPPC12 (trafficking protein particle complex subunit 12): part of, IDA PMID:21525244; IBA
- TRAPPC2 (trafficking protein particle complex subunit 2): part of, IDA PMID:21525244
- TRAPPC11 (trafficking protein particle complex subunit 11): part of, IMP PMID:21525244
- TRAPPC2L (trafficking protein particle complex subunit 2L): part of, IDA PMID:21525244
- TRAPPC8 (trafficking protein particle complex subunit 8): part of, IDA PMID:21525244

Further genes annotated to more specific terms (3):
- TRAPPC14 (trafficking protein particle complex subunit 14)
- TRAPPC13 (trafficking protein particle complex subunit 13)
- TRAPPC2B (trafficking protein particle complex subunit 2B)
